GO term: negative regulation of relaxation of smooth muscle
Species: Bos taurus
Database: Gene Ontology annotations
Description: Any process that stops, prevents or reduces the frequency, rate or extent of relaxation of smooth muscle.
Identifier: GO:1901081
Synonyms: down regulation of relaxation of smooth muscle; down regulation of smooth muscle relaxation; down-regulation of relaxation of smooth muscle; down-regulation of smooth muscle relaxation; downregulation of relaxation of smooth muscle; downregulation of smooth muscle relaxation
Parent terms: is a negative regulation of relaxation of muscle; is a regulation of relaxation of smooth muscle
Regulates: negatively regulates relaxation of smooth muscle
Aspect: biological process
Evidence codes: IEA electronic annotation; ISS sequence or structural similarity

Genes annotated directly (1):
- GRK2 (G protein-coupled receptor kinase 2): involved in, ISS; IEA
